Compound: flumetasone pivalate
Species: Homo sapiens
Database: Probes & Drugs

Targets (4):
- AR (androgen receptor): biochemical pActivity 5.86
- NR3C1 (nuclear receptor subfamily 3 group C member 1): agonist; drug target
- PGR (progesterone receptor): biochemical pActivity 5.23
- RORC (RAR related orphan receptor C): biochemical pActivity 4.65
